ZNF181 (zinc finger protein 181)
Homo sapiens, ChEA3 tissue library, adipose

Content: genes co-expressed with the factor in samples of this tissue

Co-expressed genes (300):
FPGT, CASD1, ZBTB1, MYNN, TTC33, ODR4, CMTR2, ARB2A, RNF170, ATF2, RAB33B, VEZT, ELMOD2, ZBTB33, TRMT1L, ZNF770, ZNF24, METTL14, ZNF540, CGGBP1, MFSD8, OXR1, DCUN1D4, CBR4, NUP54,
ARL5A, CUL5, PCMTD1, CEPT1, HCFC2, ZNF12, NBN, CEP120, TRMT13, FBXO3, TRIM23, LAMTOR3, ACTR6, URI1, KATNBL1, ZMYM5, ZNF615, APPBP2, SEPSECS, TSNAX, PGGT1B, ZNF84, CRBN, MED7, ZNF680,
TFAM, ZFAND1, CPNE3, FAM8A1, BNIP2, TAF9B, CHMP2B, AZI2, SNRNP48, DNAJB14, ATE1, ATP6V1C1, STAU2, ATAD1, FYTTD1, SACM1L, ZNF25, NUDT12, PSMC6, PDIK1L, ARL14EP, LIG4, ZNF879, NAA30, ZNF441,
AP5M1, LRRC40, KRR1, THAP12, WDR5B, EEF1AKMT2, FOXN2, SNX16, CCDC50, BBS10, TMEM168, ETAA1, ZNF235, RYK, SHLD2, BMI1, EXOC5, PEX2, BET1, SLC35A5, TBL1XR1, SCP2, SNX14, C11orf58, BTBD1,
ZNF195, SLC25A46, SENP6, ZHX1, MTERF2, ZNF271P, FBXO28, ZBED8, DORIP1, NDUFA5, ZNF420, ARHGAP12, GPBP1, ABCD3, OTUD6B, ZNF501, SAXO6, ANKRD46, CCDC121, ZNF354C, EMC2, SREK1IP1, RNF13, RNF14, FHIP2A,
PNRC2, ZNF350, ANKRD49, ABHD13, ABRAXAS2, RPRD1A, ZBTB6, RNF146, CEP57, LMBRD2, POLR2M, DDX59, RB1CC1, ZDHHC17, TMEM126B, TUBE1, FBXL3, SLU7, SCFD1, ZNF230, NAPEPLD, YIPF6, HBP1, NR2C1, ZNF613,
ALG6, CMPK1, THUMPD1, THAP1, RBAK, FANCL, ETFRF1, RMDN1, ATG4C, GCFC2, CAPZA2, SERINC1, TBK1, ACBD5, PPP2R5C, CEP44, COMMD10, GTPBP10, ZNF449, BORCS7, KRCC1, FAM217B, SRP9, UFL1, PLEKHF2,
SPAG16, MICU2, METTL18, ARPP19, AK6, PPP2R3C, NUP42, TAPT1, AKAP7, ZCCHC10, ORMDL1, ZBTB41, ZBTB44, COIL, KRIT1, SLC35A1, TRAPPC6B, CREBL2, TMEM106B, STAM2, BIRC2, RANBP6, ZNF776, SAR1A, MBTD1,
ZNF180, CGRRF1, CCDC126, ATG14, PEX1, RNF141, GABPA, C2orf69, ZNF227, SUCLG2, ABHD3, PKN2, HSDL1, ST13, PLPBP, RBM45, ZNF75D, MTNAP1, NXT2, LRRIQ3, PPP4R2, PUS10, KLHL20, KBTBD3, LYPLAL1,
POLR3F, AFTPH, SMARCAD1, XPA, ZBTB11, TTF1, SVIP, GNPAT, ERGIC2, MIS12, OSGEPL1, TBC1D23, UBA2, PHF10, SMAD5, AK3, RNFT1, ITCH, CCNT2, CD164, ANKRA2, MIER3, VPS37A, OSTM1, TRAPPC13,
PCGF6, TTC14, OCIAD1, TRMT11, RAD17, AP1AR, STX7, FAM133B, COA5, BNIP3L, SUCLA2, ANGEL2, PRKAR1A, MAPK8, CLIP4, TMEM167B, ZC3H11A, PCMTD2, PPP4R3B, PTAR1, ZNF189, PIK3CA, TLCD4-RWDD3, STX12, KLHL24,
NR3C1, DCPH1, SPATA7, HELQ, RBM18, CD46, ZNF224, CCDC39, ATPSCKMT, ZNF304, MARCHF7, AKAP10, USP47, TDP2, EIF2A, RNF139, AGTPBP1, PTER, EFCAB7, BTBD8, ZNF626, ZSCAN16, DCAF17, UBA5, UBA3
